cellular response to vitamin K
Rattus norvegicus, Gene Ontology annotations

Any process that results in a change in state or activity of a cell (in terms of movement, secretion, enzyme production, gene expression, etc.) as a result of a vitamin K stimulus.

Identifier: GO:0071307
Parent terms: is a response to vitamin K; is a cellular response to vitamin; is a cellular response to ketone
Aspect: biological process
Evidence codes: IEA electronic annotation; IEP expression pattern; ISO sequence orthology; ISS sequence or structural similarity

Genes annotated directly (3):
- Ccl5 (C-C motif chemokine ligand 5): involved in, IEP PMID:19291322
- Gas6 (growth arrest specific 6): involved in, ISS; IEA; ISO
- Postn (periostin): involved in, IEA; ISO
